microRNA set: Lymphocytes
Species: Mus musculus
Database: miEAA, miRWalk Organs mature

microRNAs (10):
- mmu-miR-125b-5p
- mmu-miR-146a-5p
- mmu-miR-148a-3p
- mmu-miR-148b-3p
- mmu-miR-150-5p
- mmu-miR-152-3p
- mmu-miR-155-5p
- mmu-miR-214-3p
- mmu-miR-223-3p
- mmu-miR-34a-5p
